ATP-dependent protein folding chaperone
Candida albicans SC5314, Gene Ontology annotations

Binding to a protein or a protein-containing complex to assist the protein folding process, driven by ATP hydrolysis.

Identifier: GO:0140662
Parent terms: is a protein folding chaperone; is a ATP-dependent activity
Aspect: molecular function
Evidence codes: IEA electronic annotation

Genes annotated directly: enables, IEA (19):
CAALFM_C402780WA, CCT2, CCT3, CCT5, CCT6, CCT7, CCT8, HSP60, HSP70, HSP90, KAR2, LHS1, MSI3, SSA2, SSB1, SSC1, SSQ1, SSZ1, TCP1
